Organism: Homo sapiens
Source: Enrichr library Rare Diseases AutoRIF Gene Lists
Set type: genes associated with a disease
Resource: https://amp.pharm.mssm.edu/geneshot/

Genes (142):
- ABO (ABO, alpha 1-3-N-acetylgalactosaminyltransferase and alpha 1-3-galactosyltransferase)
- AFP (alpha fetoprotein)
- AGA (aspartylglucosaminidase)
- AIDA (axin interactor, dorsalization associated)
- ALK (ALK receptor tyrosine kinase)
- ANG (angiogenin)
- APC (APC regulator of Wnt signaling pathway)
- AQP1 (aquaporin 1 (Colton blood group))
- AQP4 (aquaporin 4)
- ARC (activity regulated cytoskeleton associated protein)
- ATRX (ATRX chromatin remodeler)
- BAD (BCL2 associated agonist of cell death)
- BAX (BCL2 associated X, apoptosis regulator)
- BCOR (BCL6 corepressor)
- BCR (BCR activator of RhoGEF and GTPase)
- BID (BH3 interacting domain death agonist)
- BIRC5 (baculoviral IAP repeat containing 5)
- BRAF (B-Raf proto-oncogene, serine/threonine kinase)
- BSG (basigin (Ok blood group))
- C2 (complement C2)
- C3 (complement C3)
- C5 (complement C5)
- C6 (complement C6)
- C7 (complement C7)
- CA2 (carbonic anhydrase 2)
- CA9 (carbonic anhydrase 9)
- CASP3 (caspase 3)
- CASP8 (caspase 8)
- CCND1 (cyclin D1)
- CD34 (CD34 molecule)
- CD4 (CD4 molecule)
- CD44 (CD44 molecule (IN blood group))
- CD68 (CD68 molecule)
- CD99 (CD99 molecule (Xg blood group))
- CDH1 (cadherin 1)
- CDK4 (cyclin dependent kinase 4)
- CDKN1A (cyclin dependent kinase inhibitor 1A)
- CDKN1B (cyclin dependent kinase inhibitor 1B)
- CDKN2A (cyclin dependent kinase inhibitor 2A)
- CEACAM5 (CEA cell adhesion molecule 5)
- CISH (cytokine inducible SH2 containing protein)
- COIL (coilin)
- DONSON (DNA replication fork stabilization factor DONSON)
- EFS (embryonal Fyn-associated substrate)
- EGF (epidermal growth factor)
- EGFR (epidermal growth factor receptor)
- EPB41L3 (erythrocyte membrane protein band 4.1 like 3)
- EPCAM (epithelial cell adhesion molecule)
- EPHB2 (EPH receptor B2)
- ERBB2 (erb-b2 receptor tyrosine kinase 2)
- ERBB3 (erb-b2 receptor tyrosine kinase 3)
- EWSR1 (EWS RNA binding protein 1)
- EYS (EGF-like photoreceptor maintenance factor)
- EZH2 (enhancer of zeste 2 polycomb repressive complex 2 subunit)
- FBXW7 (F-box and WD repeat domain containing 7)
- FGFR3 (fibroblast growth factor receptor 3)
- FOS (Fos proto-oncogene, AP-1 transcription factor subunit)
- GAL (galanin and GMAP prepropeptide)
- GAN (gigaxonin)
- GAPDH (glyceraldehyde-3-phosphate dehydrogenase)
- GFAP (glial fibrillary acidic protein)
- GK (glycerol kinase)
- GPI (glucose-6-phosphate isomerase)
- GSTP1 (glutathione S-transferase pi 1)
- H3-3A (H3.3 histone A)
- HIF1A (hypoxia inducible factor 1 subunit alpha)
- HOXB13 (homeobox B13)
- HP (haptoglobin)
- IDH1 (isocitrate dehydrogenase (NADP(+)) 1)
- IDH2 (isocitrate dehydrogenase (NADP(+)) 2)
- IGFBP3 (insulin like growth factor binding protein 3)
- IL13 (interleukin 13)
- IL13RA1 (interleukin 13 receptor subunit alpha 1)
- ITCH (itchy E3 ubiquitin protein ligase)
- KDR (kinase insert domain receptor)
- KIAA1549 (KIAA1549)
- KIT (KIT proto-oncogene, receptor tyrosine kinase)
- KY (kyphoscoliosis peptidase)
- L1CAM (L1 cell adhesion molecule)
- LAMA2 (laminin subunit alpha 2)
- MAL (mal, T cell differentiation protein (MAL blood group))
- MAP2 (microtubule associated protein 2)
- MDM2 (MDM2 proto-oncogene)
- MEN1 (menin 1)
- MGMT (O-6-methylguanine-DNA methyltransferase)
- MIB1 (MIB E3 ubiquitin protein ligase 1)
- MIP (major intrinsic protein of lens fiber)
- MKI67 (marker of proliferation Ki-67)
- MTOR (mechanistic target of rapamycin kinase)
- MYB (MYB proto-oncogene, transcription factor)
- MYC (MYC proto-oncogene, bHLH transcription factor)
- NEFL (neurofilament light chain)
- NELL2 (neural EGFL like 2)
- NES (nestin)
- NF1 (neurofibromin 1)
- NF2 (NF2, moesin-ezrin-radixin like (MERLIN) tumor suppressor)
- NOTCH1 (notch receptor 1)
- NPS (neuropeptide S)
- NSF (N-ethylmaleimide sensitive factor, vesicle fusing ATPase)
- NUCLEOLIN (nucleolin multifunctional protein)
- OLIG2 (oligodendrocyte transcription factor 2)
- OSCAR (osteoclast associated Ig-like receptor)
- PCNA (proliferating cell nuclear antigen)
- PDGFRB (platelet derived growth factor receptor beta)
- PDPN (podoplanin)
- POLE (DNA polymerase epsilon, catalytic subunit)
- POMC (proopiomelanocortin)
- POR (cytochrome p450 oxidoreductase)
- PTEN (phosphatase and tensin homolog)
- PTGS2 (prostaglandin-endoperoxide synthase 2)
- RB1 (RB transcriptional corepressor 1)
- REL (REL proto-oncogene, NF-kB subunit)
- RELA (RELA proto-oncogene, NF-kB subunit)
- REN (renin)
- RHO (rhodopsin)
- SGCA (sarcoglycan alpha)
- SHH (sonic hedgehog signaling molecule)
- SMARCB1 (SWI/SNF related BAF chromatin remodeling complex subunit B1)
- SOX10 (SRY-box transcription factor 10)
- SRC (SRC proto-oncogene, non-receptor tyrosine kinase)
- SRI (sorcin)
- STAT3 (signal transducer and activator of transcription 3)
- STRAP (serine/threonine kinase receptor associated protein)
- STS (steroid sulfatase)
- TERT (telomerase reverse transcriptase)
- TIMP3 (TIMP metallopeptidase inhibitor 3)
- TNC (tenascin C)
- TNF (tumor necrosis factor)
- TOP2A (DNA topoisomerase II alpha)
- TP53 (tumor protein p53)
- TP73 (tumor protein p73)
- TSC1 (TSC complex subunit 1)
- TSC2 (TSC complex subunit 2)
- TTR (transthyretin)
- VEGFA (vascular endothelial growth factor A)
- VHL (von Hippel-Lindau tumor suppressor)
- VIM (vimentin)
- VIP (vasoactive intestinal peptide)
- WT1 (WT1 transcription factor)
- YAP1 (Yes1 associated transcriptional regulator)
- ZEB1 (zinc finger E-box binding homeobox 1)
- ZFTA (zinc finger translocation associated)

Gene list: Anaplastic ependymoma
